Gene list: Gynandroblastoma
Species: Homo sapiens
Database: Enrichr library Rare Diseases AutoRIF ARCHS4 Predictions
Set type: genes associated with a disease
Resource: https://amp.pharm.mssm.edu/geneshot/

Genes (200):
ABCC1, ABL1, ACIN1, ACTN4, ADIPOR2, AKT1, ANAPC2, ANKRD52, ANO6, AP3D1, APH1A, ARFGAP1, ARFGEF2, ARHGEF11, ASXL1, ATP1A1, ATXN1L, ATXN2L, ATXN7L3, BAG6, BCL9L, BLTP2, CARM1, CCAR2, CDC42BPB,
CENPB, CERS2, CHERP, CHPF2, CIC, CLCN7, CLPTM1, CLUH, CMTR1, CNOT1, CNOT3, CTNND1, CYP11A1, CYP17A1, DAG1, DCAF15, DDB1, DDX42, DHX37, DHX38, DIDO1, DLST, DNM2, EEF2, EIF3B,
EIF4G1, ERF, ESYT2, FAM120A, FBRS, FBXL19, FDXR, FLII, FLNA, FLNB, FOSL2, GAK, GANAB, GATAD2A, GBF1, GCN1, GTF3C1, HCFC1, HDGF, HDLBP, HIRA, HMGXB3, HNRNPL, HNRNPUL1, HTT,
HUWE1, IGF2R, INCENP, INF2, INHA, INPPL1, INTS1, ISY1-RAB43, ITPR3, KDM3B, KDM5C, KHNYN, KHSRP, LARP1, LMNB1, LMNB2, LONP1, LRP5, LRRC59, MAPKAPK2, MAZ, MCM3AP, MGAT4B, MINK1, MLEC,
MOGS, MPRIP, MYBBP1A, MYH9, NACC1, NCOR2, NDST1, NELFB, NEURL4, NFE2L1, NOMO1, NOP9, NOTCH2, NPLOC4, NR5A1, NUCB1, NUMA1, NUP153, PACSIN2, PBX2, PCNX3, PHRF1, PIEZO1, PIP5K1A, PLCB3,
PLXNB2, POLR2A, POM121, PPP6R1, PRKCSH, PRPF19, PRPF8, PRR12, PRRC2A, PTBP1, PTPN23, RAB35, RAD23B, RAI1, RANGAP1, RAVER1, REXO1, RNF169, RP11-958N24.1, RPTOR, RRBP1, SBF1, SCAF1, SCAP, SCARB1,
SCRIB, SDF4, SEC16A, SEC61A1, SENP3, SEPTIN9, SERPINA5, SETD1A, SLC12A4, SLC38A10, SLC39A7, SLC4A2, SMARCD2, SMG5, SP1, SRCAP, SRRM2, ST3GAL4, STAR, STK24, STRN4, SUPT6H, SYMPK, SZRD1, TAOK2,
TBC1D9B, TCF20, TJP2, TLN1, TMEM259, TMEM63B, TRAF7, TRAPPC10, TRIM28, TRIP12, TRRAP, U2AF2, UBE3C, UBR4, UBTF, UPF1, URB1, USP19, WDR1, WDR81, XAB2, ZC3H7B, ZDHHC5, ZFP91, ZNF592
